Set: establishment of epithelial cell polarity (GO:0090162)
Species: Danio rerio
Database: FishEnrichr library GO Biological Process GeneRIF Predicted zscore
Set type: genes predicted for the term from their co-expression with genes already linked to it

Genes (67):
gli2b, pard6gb, creb3l2, smo, fbn3, myh9a, cdh2, mdka, igf2bp1, mmp14b, frem1b, ybx1, dld, plxnb2a.1, fgfr2, wnt5b, prpf8, ctnna1, tbx2b, plod1a, serpinh1b, col1a1b, mmp2, cdon, fgfr1a,
id1, inppl1a, net1, col4a5, sulf1, gspt1l, ajuba, tfap2a, jam3b, akt2, fzd7a, smarca4a, gli1, dlx3b, krt8, lama1, fzd2, col18a1a, wls, gli2a, amotl2a, ackr3b, hapln1a, notch3, cxadr,
cemip2, ism1, gpc4, arf1, foxc1a, boc, sec31a, alcamb, col4a6, cad, tp53bp2a, lamb1a, ephb4b, epha4a, col2a1b, yap1, crabp2a
